Organism: Homo sapiens
Source: Enrichr library lncHUB lncRNA Co-Expression
Set type: genes whose expression correlates most with the named gene across public RNA-seq samples
Resource: https://amp.pharm.mssm.edu/lnchub/

Genes (100):
ALG1L1P, ANKRD65, AP2S1, ARF5, ARHGEF19, ARPC5L, AURKAIP1, B3GALT6, BACC1, BANF1, BCL2L2-PABPN1, BCL7C, BRMS1, C1orf159, C1orf35, C1orf56, CCDC12, CCDC137, CEP131, CHTF18, CIMIP2A, CNKSR1, DYNC2I2, EFNA4, EXOSC1,
FAM110A, FKBPL, FSCN3, GADD45GIP1, GIPC1, GTF3C5, H3-3A, HRAS, HSPB1, INTS11, IRF3, ISY1, JMJD7, JMJD7-PLA2G4B, KDF1, KRTCAP2, LBHD1, LENG1, LYPLA2, MAGOH, MRTO4, NDUFS5, NR2C2AP, NUDT17, PABPN1,
PACSIN3, PAFAH1B3, PAXX, PEDS1, PHKG2, PLA2G4B, PNKP, POLR2H, PPP1R14B, PPP4C, PSMC1, PSMG3, PTTG1, PUSL1, R3HDM4, RAB25, RAD9A, REEP4, RFXANK, RPP21, S100A11, SAC3D1, SAMD1, SEM1, SETD6,
SNRPA, SNRPD3, SNRPF, SSNA1, SYTL1, TEDC1, TEDC2, THAP3, THOC6, TK1, TMEM265, TMEM39B, TMSB10, TNFRSF25, TPRA1, TRIM39-RPP21, TSEN54, UBALD2, UBE2J2, UBXN11, UQCC2, WRAP73, ZBTB17, ZNF593, ZNF692

Set: ARHGEF19-AS1
